Protein C-ets-2 (ETS2)
Therapeutic Target Database, clinical trial target

Gene: ETS2
Synonyms: ETS2IT1; ETS proto-oncogene 2, transcription factor
Class: E26 transformation-specific ETS
Function: Binds specifically the DNA GGAA/T core motif (Ets-binding site or EBS) in gene promoters and stimulates transcription. Transcription factor activating transcription.

Drugs by highest clinical status
Phase 1: TK216 (inhibitor)
